# iron-sulfur cluster assembly

Organism: Xenopus laevis
Source: Gene Ontology annotations
Aspect: biological process
Evidence codes: IEA electronic annotation; ISS sequence or structural similarity

The incorporation of iron and exogenous sulfur into a metallo-sulfur cluster.

Genes annotated directly (2):
- nubp1.L (nucleotide binding protein 1 L homeolog): acts upstream of or within, IEA; ISS
- nubp1.S (nucleotide binding protein 1 S homeolog): acts upstream of or within, IEA; ISS

Genes annotated directly: acts upstream of or within, IEA (14):
- ciao1.S (cytosolic iron-sulfur assembly component 1 S homeolog)
- ciapin1.L (cytokine induced apoptosis inhibitor 1 L homeolog)
- fxn.L (frataxin L homeolog)
- isca1.L (iron-sulfur cluster assembly 1 L homeolog)
- isca2.L (iron-sulfur cluster assembly 2 L homeolog)
- iscu.L (iron-sulfur cluster assembly enzyme L homeolog)
- iscu.S (iron-sulfur cluster assembly enzyme S homeolog)
- lyrm4.L (LYR motif containing 4 L homeolog)
- lyrm4.S (LYR motif containing 4 S homeolog)
- mms19.L (MMS19 homolog, cytosolic iron-sulfur assembly component L homeolog)
- ndor1.L (NADPH dependent diflavin oxidoreductase 1 L homeolog)
- nfu1.S (NFU1 iron-sulfur cluster scaffold S homeolog)
- nubp2.L (nucleotide binding protein 2 L homeolog)
- nubpl.L (nucleotide binding protein-like L homeolog)

Further genes annotated to more specific terms (2):
fdx2.L, nfs1.L

Identifier: GO:0016226
Synonyms: iron-sulphur cluster assembly
Parent terms: is a metallo-sulfur cluster assembly
Child terms with annotated genes: [2Fe-2S] cluster assembly (2); [4Fe-4S] cluster assembly (4)
